Organism: Homo sapiens
Source: Harmonizome dataset NURSA Protein-Protein Interactions
Set type: interacting protein
Association: protein-protein associations by co-occurrence of proteins in complexes recovered using IP-MS
Measurement: protein complex by immuno-precipitation followed by mass spectrometry

Genes (6):
- PCNA (proliferating cell nuclear antigen)
- CREBBP (CREB binding lysine acetyltransferase)
- ASAP2 (ArfGAP with SH3 domain, ankyrin repeat and PH domain 2)
- UBQLN1 (ubiquilin 1)
- RBM26 (RNA binding motif protein 26)
- METTL3 (methyltransferase 3, N6-adenosine-methyltransferase complex catalytic subunit)

Gene set: SYNE2
spectrin repeat containing, nuclear envelope 2. The protein encoded by this gene is a nuclear outer membrane protein that binds cytoplasmic F-actin. This binding tethers the nucleus to the cytoskeleton and aids in the maintenance of the structural integrity of the nucleus. Several transcript variants encoding different isoforms have been found for this gene. [provided by RefSeq, Mar 2009] (NCBI Entrez Gene Database, 23224)
Link: http://www.ncbi.nlm.nih.gov/gene/23224
